# cataract 15 multiple types

Organism: Xenopus laevis
Source: Alliance of Genome Resources disease annotations
Evidence codes: IEA electronic annotation

A cataract that has material basis in heterozygous mutation in the MIP gene on chromosome 12q13.

Associated genes (2):
- mip.L (major intrinsic protein of lens fiber L homeolog): implicated via orthology, IEA based on MIP (Hsa)
- mip.S (major intrinsic protein of lens fiber S homeolog): implicated via orthology, IEA based on MIP (Hsa)

Identifier: DOID:0110251
Synonyms: CTRCT15; MIP-RELATED CONDITION
Parent terms: is a autosomal dominant disease; is a cataract
